Pathway: serotonin and melatonin biosynthesis
Species: Mus musculus
Database: MouseCyc, ConsensusPathDB

Genes (5):
Aanat, Asmt, Ddc, Tph1, Tph2
